metaphyseal dysplasia
Rattus norvegicus, Alliance of Genome Resources disease annotations

An osteochondrodysplasia that is characterized by abnormally broad ends of the arm and leg long bones resembling a boat oar or paddle due to enlargement of the spongy inner layer of bone.

Identifier: DOID:0080019
Synonyms: Bakwin-Krida syndrome; Edwin Pyle disease; metaphyseal dysplasia, Pyle type; metaphyseal dysplasia with little involvement of the cranial bones; PYL; Pyle's disease
Parent terms: is a osteochondrodysplasia
Child terms with annotated genes: Shwachman-Diamond syndrome (8); Jansen's metaphyseal chondrodysplasia (1); Schmid metaphyseal chondrodysplasia (1); osteosclerotic metaphyseal dysplasia (1)
Evidence codes: IEA electronic annotation

Associated genes (1):
- Sfrp4 (secreted frizzled-related protein 4): implicated via orthology, IEA based on SFRP4 (Hsa)

Further genes annotated to more specific terms (11):
Col10a1, Efl1, Eif6, Eif6-ps1, Lrrk1, Pes1, Pth1r, Rpl3, Sbds, Serpini2, Srp54a
